Kinase: ULK1 (unc-51 like autophagy activating kinase 1)
Organism: Homo sapiens
Source: KEA3, prePPI library
Content: binding partners predicted by PrePPI

Interacting proteins (824):
AAK1, ABI1, ABL1, ABTB2, ACAP1, ACAP3, ACTN1, ACTN4, ACVR1, ACVR1B, ACVR1C, ACVRL1, ADNP, ADRB2, AGAP1, AGAP2, AGAP3, AGRN, AGT, AGTR2, AKT1, AKT1S1, AKT2, ALK, AMBRA1,
AMIGO1, ANAPC2, APBB1, APC, APOE, APP, AR, ARAF, ARF6, ARHGAP27, ARHGAP4, ARHGDIA, ARHGEF1, ARHGEF18, ARHGEF2, ARHGEF37, ARIH2, ARRB1, ARRB2, ARSA, ARX, ASAP1, ASCL2, ATF5, ATG101,
ATG12, ATG13, ATG14, ATG16L1, ATG16L2, ATG4A, ATG4B, ATG4C, ATG4D, ATG5, ATG9A, ATG9B, ATM, ATN1, ATP7A, ATXN1, AURKA, BAIAP2, BAP1, BARHL2, BCAR1, BCL2, BCL6, BCL9L, BCOR,
BCR, BECN1, BMP10, BMP7, BMPR1A, BMPR1B, BMPR2, BMX, BRAF, BRCA1, BTG1, BTK, BUB1B, CACNA1A, CAD, CAMK1, CAMK1D, CAMK2A, CAMK2B, CAMK2D, CAMK2G, CAMKK1, CAMKK2, CAPN1, CAV1,
CAV3, CBL, CCDC85B, CCNA2, CCNB1, CCND1, CCND2, CCND3, CCNE1, CCNF, CCNG1, CD2AP, CD8A, CDC37, CDC42, CDC42BPA, CDC42BPB, CDC42BPG, CDH4, CDK1, CDK10, CDK11A, CDK11B, CDK12, CDK19,
CDK2, CDK4, CDK5, CDK5R1, CDK5R2, CDK6, CDK9, CDKL2, CDKL5, CDKN1A, CDKN1B, CDKN2A, CDKN2C, CDKN2D, CELSR1, CELSR2, CHEK2, CHRNB2, CHUK, CILK1, CISD2, CISH, CITED1, CLK1, CLK3,
CLK4, CLN3, CLN8, CLTC, CLTCL1, CNKSR1, COPB1, CREBBP, CRK, CRKL, CSK, CSNK1A1, CSNK1D, CSNK1E, CSNK1G2, CSNK2A1, CSNK2A2, CSNK2A3, CTNNA2, CTNNB1, CTSB, CTSD, CUL3, CYP11A1, DAB1,
DAB2, DAP, DAPK2, DAPK3, DBN1, DCLK1, DCX, DDR1, DDR2, DDX3X, DGKZ, DISC1, DLC1, DLL3, DLX2, DMPK, DNAJB2, DNM1, DNM2, DOK1, DOK3, DRAM1, DRD2, DRD3, DSCAM,
DSTYK, DVL1, DYRK1A, DYRK1B, ECT2, EFNB1, EGF, EGFR, EIF2AK1, EIF2AK2, EIF2AK3, EMX1, EN1, EN2, ENG, ENO1, EP300, EPHA1, EPHA2, EPHA3, EPHA4, EPHA5, EPHA7, EPHA8, EPHB1,
EPHB2, EPHB3, EPHB4, EPHB6, ERBB2, ERBB3, ERBB4, ERN1, ERN2, ESPN, ESR1, ESR2, EVA1A, EVX1, EXOC2, EXOC8, EZR, F2, FER, FEZ1, FGF2, FGFR1, FGFR2, FGFR3, FGFR4,
FKBP4, FLNA, FLT1, FLT4, FN1, FOXA2, FOXO1, FOXO3, FYN, G3BP1, GAB2, GABARAP, GABARAPL1, GABARAPL2, GAK, GAS1, GATA4, GBX2, GDF10, GDF9, GH1, GHR, GIT1, GIT2, GLI1,
GLI2, GLI3, GNAQ, GNB1, GNPAT, GRB10, GRB2, GRB7, GRIA1, GRIN3B, GRK1, GRK2, GRK4, GRK5, GRK6, GRK7, GSK3A, GSK3B, GSX2, GUCY2F, HCK, HDAC1, HDAC2, HDAC4, HDAC5,
HDAC6, HDAC7, HES1, HES3, HEY2, HGS, HIPK2, HNF4A, HOOK3, HOXA1, HOXB1, HRAS, HSF1, HSP90AA1, HSP90AB1, HSPA4, HSPA5, HSPA8, HTT, ID4, IGF1R, IGF2R, IGHMBP2, IKBKB, IKBKE,
ILK, INPP5J, INPPL1, INSR, INSRR, IQSEC1, IQSEC2, IRAK1, IRAK3, IRF3, IRS2, ISLR2, ITGA4, ITGB3, ITM2C, JAK1, JAK2, JUN, KALRN, KAT2A, KDM4B, KDR, KIT, KLHL1, KLK8,
KSR1, LAMB1, LAMB2, LATS1, LATS2, LBX1, LDB1, LDLRAP1, LEF1, LGALS1, LHX1, LHX4, LHX5, LHX6, LIG4, LIMK1, LIMK2, LINGO1, LMTK1, LMTK2, LMTK3, LMX1A, LMX1B, LRP1, LRP3,
LRRK1, LRRK2, LTK, LYN, MADD, MAG, MAP1B, MAP1LC3A, MAP1LC3B, MAP1LC3B2, MAP1LC3C, MAP2K1, MAP2K2, MAP2K3, MAP2K5, MAP2K7, MAP3K1, MAP3K10, MAP3K11, MAP3K12, MAP3K13, MAP3K14, MAP3K2, MAP3K20, MAP3K21,
MAP3K3, MAP3K4, MAP3K5, MAP3K7, MAP3K8, MAP3K9, MAP4K1, MAP4K2, MAPK1, MAPK11, MAPK12, MAPK13, MAPK14, MAPK15, MAPK3, MAPK6, MAPK7, MAPK8IP1, MAPK8IP2, MAPK8IP3, MAPKAPK2, MAPKAPK3, MAPKAPK5, MAPT, MARK2,
MARK3, MARK4, MAST1, MAST2, MAST3, MASTL, MATK, MBP, MED1, MEFV, MEN1, MEX3B, MIB1, MINK1, MKNK1, MKNK2, MLST8, MMS19, MNX1, MRE11, MSN, MSTN, MT3, MTOR, MTPN,
MUL1, MYC, MYH9, MYLIP, MYLK, MYLK2, MYLK3, MYLK4, MYO16, MYO3A, MYOD1, NBN, NBR1, NCK1, NCK2, NCOR2, NEDD4, NEK1, NEK10, NEK11, NEK2, NEK3, NEK4, NEK5, NEK6,
NEK7, NEK8, NEK9, NEUROD1, NFKBIA, NFKBID, NGF, NGFR, NIPBL, NKX2-1, NKX6-1, NLK, NLRP3, NOTCH1, NOTCH2, NOTCH3, NOTCH4, NPC1, NPM1, NPR1, NR1H2, NRBP1, NRBP2, NRCAM, NRG1,
NRP1, NTN1, NTRK1, NTRK2, NTRK3, NUAK1, NUAK2, NUCLEOLIN, NUMB, NUMBL, OBSCN, OCLN, OGFR, OMG, OTP, OXSR1, P2RY2, PAFAH1B1, PAK1, PAK2, PAK3, PAK4, PALM, PARP1, PAX7,
PCM1, PCSK9, PDGFRA, PDGFRB, PDLIM7, PDPK1, PDPK2P, PEX5, PFAS, PHKG1, PHKG2, PHOX2A, PHOX2B, PICALM, PIK3R1, PIM1, PIM2, PIM3, PIP5K1C, PKN1, PKN3, PLD2, PLEKHG2, PLK1, PLK3,
PLK5, PLS3, PLXNA2, PLXNA3, PLXNB1, PLXNB2, PML, PNCK, POU4F1, POU4F2, PPARA, PPARG, PPP1CA, PPP1CB, PPP1R9B, PPP2CA, PPP2R1A, PRAG1, PRKAA1, PRKAA2, PRKAB1, PRKAB2, PRKACA, PRKACB, PRKACG,
PRKAG1, PRKAG2, PRKAR1A, PRKAR1B, PRKAR2A, PRKAR2B, PRKCA, PRKCB, PRKCD, PRKCE, PRKCG, PRKCI, PRKCQ, PRKCZ, PRKD1, PRKD2, PRKD3, PRKG1, PRKG2, PRKX, PROX1, PRSS3, PSEN1, PSKH1, PSKH2,
PTEN, PTF1A, PTK2, PTK2B, PTPN11, PTPRF, PTPRG, PXN, PYGO2, RAB1A, RAB24, RAB5A, RAC1, RAF1, RALB, RALGDS, RARA, RASA1, RASD1, RASL10A, RB1, RB1CC1, RELA, RET, RGL2,
RGS19, RHOA, RHOB, RHOBTB2, RHOD, RHOQ, RHOT2, RHOU, RIOK1, RIPK1, RIPK3, RNF10, RNF6, ROCK1, ROCK2, RORA, ROS1, RPGRIP1L, RPS6KA1, RPS6KA2, RPS6KA3, RPS6KA4, RPS6KA5, RPS6KA6, RPS6KB1,
RPS6KB2, RPTOR, RRAD, RTN4, RTN4R, RUBCN, RUFY3, RXRA, RYK, SBK1, SBK2, SCAP, SCARF1, SCRIB, SCYL1, SCYL2, SDCBP, SDF4, SEMA3A, SEMA3F, SEMA4F, SERTAD2, SERTAD3, SESN2, SFN,
SGSM3, SH2B1, SH2B2, SH2D3C, SHB, SHBG, SHC1, SHC2, SHC3, SIK1, SIK2, SIK3, SIPA1, SIRT1, SKI, SLIT1, SLIT2, SLIT3, SMAD1, SMAD2, SMAD3, SMAD4, SMAD7, SMG5, SMO,
SMURF1, SNCA, SNRK, SNX17, SOCS1, SOCS2, SOCS3, SORT1, SOS1, SOX2, SPEG, SPP1, SPRY1, SPRY2, SPTAN1, SQSTM1, SRC, SRCIN1, SRF, SRMS, SRPK2, SRPK3, STAT1, STAT3, STAT5A,
STAT5B, STK11, STK16, STK24, STK25, STK3, STK32B, STK32C, STK35, STK36, STK38, STK38L, STK4, STK40, STMN2, STMN3, STRADB, STX3, SUMO2, SYK, SYNGAP1, TAF1, TAOK2, TAOK3, TBC1D14,
TBC1D5, TBR1, TBX5, TEC, TEKT2, TERF1, TERF2, TESK1, TGFB1, TGFBR1, TGFBR2, THRA, THY1, TLK2, TLX2, TM9SF1, TMEM74, TNFRSF12A, TNIK, TNK1, TNK2, TNNI3K, TP53, TP73, TRAF6,
TRIB1, TRIB2, TRIB3, TRIM21, TRIM28, TRIO, TSC1, TSC2, TSPYL2, TSSK1B, TSSK2, TSSK6, TTL, TTN, TYK2, UHMK1, ULK1, ULK2, ULK3, USP10, VASP, VAV1, VAV2, VAV3, VAX1,
VCAM1, VCP, VDR, VRK1, VRK2, VTN, WASF2, WNK2, WNK4, WNT1, WNT3A, WNT7A, XYLT1, YES1, YWHAB, YWHAE, YWHAG, YWHAH, YWHAQ, YWHAZ, ZAP70, ZEB2, ZFYVE9, ZMIZ1
